Set: glp-1
Species: Caenorhabditis elegans
Database: WormEnrichr library PPI Hubs BioGRID 2018
Set type: interaction partners of the named gene

Genes (9):
cyk-4, lag-1, rps-15, pbs-7, dylt-1, lis-1, gars-1, zyg-8, cpsf-4
